Organism: Candida albicans SC5314
Source: Gene Ontology annotations
Aspect: molecular function
Evidence codes: IEA electronic annotation

Genes annotated directly (1):
- CAALFM_C105610WA (glutamyl-tRNA(Gln) amidotransferase subunit): enables, IEA

Further genes annotated to more specific terms (8):
CAALFM_C504710WA, CAALFM_C201530CA, ADE6, URA2, CPA1, CAALFM_C208530CA, ASN1, GUA1

GO term: carbon-nitrogen ligase activity, with glutamine as amido-N-donor
Catalysis of the transfer of the amide nitrogen of glutamine to a substrate. Usually composed of two subunits or domains, one that first hydrolyzes glutamine, and then transfers the resulting ammonia to the second subunit (or domain), where it acts as a source of nitrogen.
Identifier: GO:0016884
Parent terms: is a ligase activity, forming carbon-nitrogen bonds
Child terms with annotated genes: GMP synthase (glutamine-hydrolyzing) activity (2); NAD+ synthase (glutamine-hydrolyzing) activity (1); asparagine synthase (glutamine-hydrolyzing) activity (2); carbamoyl-phosphate synthase (glutamine-hydrolyzing) activity (2); phosphoribosylformylglycinamidine synthase activity (1); glutaminyl-tRNA synthase (glutamine-hydrolyzing) activity (2)
